Set: GOBP_NUCLEIC_ACID_CATABOLIC_PROCESS
Species: Homo sapiens
Database: MSigDB 2026.2.Hs, GO biological process
Description: nucleic acid catabolic process
Exact source: GO:0141188

Members (498):
A1CF, ADARB2, AGO1, AGO2, AGO3, AGO4, AKT1, ALKBH5, ALYREF, ANG, ANGEL1, ANGEL2, APEX1, APOBEC1, ARID5A, ARMC5, ATM, AXIN2, BAX, BCLAF1, BICC1, BOLL, BTG2, C1QBP, CACNG7,
CAPRIN1, CARHSP1, CASC3, CASP3, CECR2, CELF1, CIDEA, CIRBP, CNOT1, CNOT10, CNOT11, CNOT12, CNOT2, CNOT3, CNOT4, CNOT6, CNOT6L, CNOT7, CNOT8, CNOT9, CPEB3, CPSF2, CPSF3, CRYZ, CSDC2,
CSDE1, CSTF2, CTIF, DAZ1, DAZ2, DAZ3, DAZ4, DAZL, DBR1, DCP1A, DCP1B, DCP2, DCPS, DDX49, DDX5, DDX6, DEDD2, DFFA, DFFB, DHX34, DHX36, DHX9, DICER1, DIS3, DIS3L,
DIS3L2, DKC1, DNA2, DNASE1, DNASE1L1, DNASE1L2, DNASE1L3, DNASE2, DNASE2B, DND1, DNM3OS, DXO, E2F1, EDC3, EDC4, EIF3E, EIF4A3, EIF4E2, EIF4ENIF1, ELAC2, ELAVL1, ELAVL4, ELOB, ELOC, ENDOG,
ERN1, ERN2, EXOG, EXOSC1, EXOSC10, EXOSC2, EXOSC3, EXOSC4, EXOSC5, EXOSC6, EXOSC7, EXOSC8, EXOSC9, FAM76B, FASTK, FASTKD1, FASTKD2, FASTKD3, FASTKD4, FASTKD5, FBH1, FBLL1, FEN1, FMR1, FOXL2,
FTO, FUS, FXR1, FXR2, GDNF, GIGYF1, GIGYF2, GRSF1, GSPT1, GTPBP1, GTSF1, HBS1L, HELZ, HNRNPA0, HNRNPAB, HNRNPC, HNRNPD, HNRNPU, HOTTIP, HSPA1A, HSPA1B, IGF2BP1, IGF2BP2, IGF2BP3, IKBKE,
IL6, INTS1, INTS10, INTS11, INTS12, INTS13, INTS14, INTS15, INTS2, INTS3, INTS4, INTS5, INTS6, INTS7, INTS8, INTS9, IREB2, ISG20, KHNYN, KHSRP, L1TD1, LARP1, LARP1B, LARP4B, LIN28A,
LIN28B, LRPPRC, LSM1, LSM10, LSM11, LSM14B, LSM2, LSM3, LSM4, LSM5, LSM6, LSM7, MAGOH, MAGOHB, MAPK14, MAPKAPK2, MEIOC, METTL1, METTL14, METTL16, METTL3, METTL4, MEX3D, MIR1-1, MIR100,
MIR103B1, MIR106A, MIR106B, MIR125A, MIR125B1, MIR128-1, MIR130A, MIR130B, MIR133A1, MIR135B, MIR137, MIR140, MIR142, MIR145, MIR146A, MIR149, MIR151A, MIR181A2, MIR181B1, MIR181C, MIR181D, MIR185, MIR18A, MIR190B, MIR191,
MIR192, MIR193A, MIR195, MIR199B, MIR19A, MIR19B1, MIR200B, MIR200C, MIR203A, MIR204, MIR206, MIR20A, MIR20B, MIR210, MIR211, MIR212, MIR214, MIR223, MIR23A, MIR24-1, MIR26B, MIR27A, MIR27B, MIR29B1, MIR302A,
MIR302C, MIR30B, MIR320A, MIR326, MIR329-1, MIR337, MIR340, MIR342, MIR34B, MIR365A, MIR373, MIR423, MIR424, MIR4286, MIR483, MIR485, MIR486-1, MIR491, MIR495, MIR497, MIR501, MIR517A, MIR517C, MIR519A1, MIR519D,
MIR520C, MIR543, MIR544A, MIR562, MIR608, MIR625, MIR655, MIR663A, MIR665, MIR708, MIR885, MIR9-1, MIR93, MIR96, MIR98, MIRLET7A1, MIRLET7B, MIRLET7C, MIRLET7E, MOV10, MRTO4, MTDH, MTPAP, MTREX, MUS81,
MYD88, N4BP2, NAF1, NANOS1, NANOS2, NANOS3, NBAS, NBDY, NCBP1, NCBP2, NCBP2L, NEAT1, NICOL1, NME1, NME5, NME7, NME8, NOCT, NORAD, NPM1, NRDE2, NSUN2, NSUN4, NT5C3B, NUDT12,
NUDT16, NYNRIN, OIP5-AS1, PABPC1, PABPC4, PABPN1, PABPN1L, PAIP1, PAN2, PAN3, PARN, PATL1, PATL2, PCBP4, PDE12, PDE6C, PELO, PHAX, PIAS4, PIWIL1, PIWIL2, PKP1, PKP3, PLEKHN1, PNLDC1,
PNN, PNPT1, PNRC1, PNRC2, POP1, PPP1R8, PPP2CA, PPP2R1A, PRKCA, PRKCD, PRR5L, PRRC2A, PRRC2B, PUM1, PUM2, PYM1, QKI, RBM24, RBM26, RBM27, RBM33, RBM38, RBM46, RBM47, RBM7,
RBM8A, RBX1, RC3H1, RC3H2, REXO2, REXO4, RIDA, RIOK3, RNASE2, RNASE3, RNASE6, RNASEH1, RNASEH2A, RNASEH2B, RNASEH2C, RNASET2, RNF10, RNH1, RNPS1, ROCK1, ROCK2, SAMD4A, SAMD4B, SENP1, SERBP1,
SETMAR, SIDT2, SKIC2, SKIC3, SKIC8, SLC11A1, SLFN12, SLFN12L, SLFN13, SLFN14, SLFN5, SLIRP, SMG1, SMG5, SMG6, SMG7, SMG8, SMG9, SND1, SNIP1, SNRPB, SNRPD3, SNRPE, SNRPF, SNRPG,
SNW1, SRSF1, SSB, STK31, SUPV3L1, SWT1, SYMPK, SYNCRIP, TAF15, TARDBP, TENT2, TENT4A, TENT4B, TENT5A, TENT5B, TENT5C, TENT5D, TESK1, THORLNC, THRAP3, TIRAP, TNRC6A, TNRC6B, TNRC6C, TOB1,
TRAF2, TRAF3IP2, TRAF5, TRDMT1, TREX1, TREX2, TRIM71, TRIR, TRNT1, TTC5, TUT1, TUT4, TUT7, UPF1, UPF2, UPF3A, UPF3B, VIM, VIP, VPS54, WDR82, XRN1, XRN2, YBX1, YBX3,
YTHDF1, YTHDF2, YTHDF3, ZAR1, ZC3H12A, ZC3H12B, ZC3H12C, ZC3H12D, ZC3H14, ZC3H18, ZC3H3, ZC3H4, ZC3HAV1, ZCCHC17, ZCCHC7, ZCCHC8, ZFC3H1, ZFP36, ZFP36L1, ZFP36L2, ZNF598, ZPR1, ZSWIM8
